Organism: Sus scrofa
Source: Gene Ontology annotations
Aspect: biological process
Evidence codes: IEA electronic annotation

Genes annotated directly: involved in, IEA (5):
- GATA3 (GATA binding protein 3)
- IL1RAP (interleukin 1 receptor accessory protein)
- IL33R (interleukin 33 receptor)
- IL9 (interleukin 9)
- RARA (retinoic acid receptor alpha)

GO term: positive regulation of interleukin-5 production
Any process that activates or increases the frequency, rate, or extent of interleukin-5 production.
Identifier: GO:0032754
Synonyms: positive regulation of IL-5 production; up regulation of interleukin-5 production; up-regulation of interleukin-5 production; upregulation of interleukin-5 production
Parent terms: is a positive regulation of cytokine production; is a regulation of interleukin-5 production
Regulates: positively regulates interleukin-5 production
